# photoreceptor cell R4

Organism: Drosophila melanogaster
Source: FlyBase phenotype annotations (phenotypic class, or the anatomical structure affected)

Outer photoreceptor cell of the adult eye whose rhabdomere is located in the middle of the longer of the two non-parallel sides of trapezoid of rhabdomeres in each ommatidium, in between the rhabdomeres of R3 and R5. It has a single axon that projects along a single lamina optic cartridge (Fischbach and Dittrich, 1989; Wolff and Ready, 1993).

Genes whose perturbation gives this phenotype (83):
- Abi (Abelson interacting protein): Abi<Δ20> (third instar larval stage) PMID:21900504
- aop (anterior open): aop<S2382> PMID:8722784; aop<yan-1> (ectopic) PMID:10906455; aop<ACT.sev> PMID:7781063; 4 more
- aos (argos): aos<152> PMID:8812105; aos<Δ5> (somatic clone) PMID:1606617; aos<Δ6> (somatic clone) PMID:1606617; 2 more
- Apc (APC-like): Apc<Q8> PMID:9657150
- ari-1 (ariadne 1): ari-1<3747> (somatic clone) PMID:10880484
- ave (aveugle): ave<108V> (somatic clone) PMID:16600911
- B-H1 (BarH1): B-H1<sev.PH> PMID:9705222
- ben (bendless): ben<1> PMID:8182464
- bif (bifocal): bif<LH114> PMID:12467587; bif<R38> PMID:12467587; bif<R47> PMID:16280124; 2 more
- brn (brainiac): brn<l.6P6> PMID:16182276
- CadN (Cadherin-N): CadN<Δ14> (cell non-autonomous, somatic clone) PMID:16864799; CadN<Δ14> (pupal stage, somatic clone) PMID:19766621; CadN<405> (somatic clone) PMID:11395005; 1 more
- Cds (CDP-diacylglycerol synthase): Cds<1> PMID:7816135
- cpy (clumpy): cpy<SM3> PMID:1634999
- CSN5 (COP9 signalosome subunit 5): CSN5<quo-1> (somatic clone) PMID:11779478; CSN5<quo-1> PMID:11779478
- csw (corkscrew): csw<G547E.hs.2sev> PMID:8620840; csw<CS.hs.2sev> PMID:9582352; csw<G547E.hs.2sev> PMID:9582352; 1 more
- dac (dachshund): dac<1> PMID:7821215; dac<P> PMID:7821215
- Delta (delta): Delta<RevF10> (somatic clone) PMID:10028968
- dgo (diego): dgo<380> PMID:15306567
- diva (divagari): diva<1> PMID:7857635; diva<2> PMID:7857635
- dock (dreadlocks): dock<04723> PMID:10595512; dock<04723> PMID:9482841
- ds (dachsous): ds<UAO71> (ectopic, somatic clone) PMID:11893338
- dsh (dishevelled): dsh<hs.sev.B> PMID:10028968
- Dsor1 (Downstream of raf1): Dsor1<XS520> PMID:8722784
- dx (deltex): dx<152> PMID:16395579
- eddy (eddy): eddy<1> PMID:7857635
- Egfr (Epidermal growth factor receptor): Egfr<unspecified> (somatic clone) PMID:12636917; Egfr<05351> (somatic clone) PMID:12636917; Egfr<03033> (somatic clone) PMID:12636917
- egh (egghead): egh<3> PMID:16182276; egh<9pp4> PMID:16182276; egh<7> PMID:16182276
- emc (extra macrochaetae): emc<AP6> PMID:19118542
- eql (equatorial-less): eql<2> (somatic clone) PMID:7796535; eql<2> PMID:7796535
- esc (extra sexcombs): esc<ΔGH> (somatic clone) PMID:9343430
- faf (fat facets): faf<BX4> (ectopic) PMID:9431804
- fj (four-jointed): fj<N7> (ectopic, somatic clone) PMID:11893338
- ft (fat): ft<8> (ectopic, somatic clone) PMID:11893338; ft<G-rv> (ectopic, somatic clone) PMID:11893338
- fz (frizzled): fz<hs.sev> (somatic clone) PMID:10028968; fz<hs.sev> PMID:11222137
- Jra (Jun-related antigen): Jra<76-19> (somatic clone, increased number) PMID:10903185; Jra<IA109> (somatic clone, increased number) PMID:10903185; Jra<Asp.hs.sev> PMID:10903185; 1 more
- klar (klarsicht): klar<marb-CD4> PMID:7956836
- Lar (Leukocyte-antigen-related-like): Lar<2127> (pupal stage, somatic clone) PMID:19766621; Lar<451> (somatic clone) PMID:11683994
- limbo (limbo): limbo<1> PMID:7857635
- Liprin-alpha (Liprin-alpha): Liprin-α<E> (pupal stage, somatic clone) PMID:19766621
- lz (lozenge): lz<Sprite> PMID:11144353; lz<Sprite> PMID:8675007; lz<K> PMID:27747375; 2 more
- M80-A32: M80-A32<M80-A32> (cell autonomous, somatic clone) PMID:11222137
- Moe (Moesin): Moe<G0323> (third instar larval stage) PMID:23544124
- msk (moleskin): msk<5> (larval stage, somatic clone) PMID:16540506
- msn (misshapen): msn<102> (somatic clone) PMID:10469646; msn<102> (somatic clone) PMID:10595512; msn<172> (somatic clone) PMID:10469646
- N (Notch): N<act.sev> (ectopic) PMID:11222137; N<act.sev> (ectopic) PMID:12015972; N<l1N-ts1> (heat sensitive) PMID:10572048; 7 more
- ninaA (neither inactivation nor afterpotential A): ninaA<3> PMID:1913822
- ninaE (neither inactivation nor afterpotential E): ninaE<17> PMID:1608933; ninaE<ΔAsn20> PMID:8038132
- norpA (no receptor potential A): norpA<P24> PMID:8617767
- not (non-stop): not<02069> PMID:7857635; not<1> PMID:7857635
- Nrt (Neurotactin): Nrt<M100> (somatic clone) PMID:9671493
- ort (ora transientless): ort<1> PMID:2437266; ort<1> PMID:2004416
- otk (off-track): otk<3> (somatic clone) PMID:15456725
- Parp1 (Poly-(ADP-ribose) polymerase 1): Parp1<GMR.PU> PMID:11744702
- Pcyt1 (Phosphocholine cytidylyltransferase 1): Pcyt1<16919> (larval stage, somatic clone) PMID:14536058; Pcyt1<179> (larval stage, somatic clone) PMID:14536058
- pk (prickle): pk<pk-sple-13> (precursor, somatic clone) PMID:12941693; pk<sple-1> (precursor, somatic clone) PMID:12941693
- pnt (pointed): pnt<Δ88> (somatic clone) PMID:12636917
- psq (pipsqueak): psq<F112> PMID:8557044; psq<E34> PMID:8557044; psq<E39> PMID:8557044; 1 more
- Ptp69D (Protein tyrosine phosphatase 69D): Ptp69D<1> (somatic clone) PMID:10230791; Ptp69D<H24> (somatic clone) PMID:10648243; Ptp69D<unspecified> PMID:10230791
- Raf (Raf oncogene): Raf<11> (somatic clone) PMID:12636917; Raf<1> PMID:10075855; Raf<1> PMID:8013459; 3 more
- Rap1 (Rap1 GTPase): Rap1<R-1> PMID:1934069; Rap1<rvB3> (somatic clone, increased number) PMID:22355117
- Ras64B (Ras oncogene at 64B): Ras64B<V12.sev> PMID:1311054
- Ras85D (Ras oncogene at 85D): Ras85D<V12.sev> PMID:1311054; Ras85D<V12.sev.3sE> PMID:1311054; Ras85D<N17.hs.2sev> PMID:8620840; 1 more
- rasp (rasp): rasp<T392> (somatic clone, third instar larval stage) PMID:16459296; rasp<T802> PMID:23902690
- rdgA (retinal degeneration A): rdgA<1> PMID:9183747; rdgA<3>; rdgA<1>
- rdgB (retinal degeneration B): rdgB<9> PMID:6811136; rdgB<su100> PMID:9927463; rdgB<9> PMID:9927463; 5 more
- retn (retained): retn<89.GAL4> (somatic clone) PMID:15576402
- rl (rolled): rl<1> PMID:8124723
- rno (rhinoceros): rno<2> (ectopic, somatic clone) PMID:14704181
- ro (rough): ro<sev.PI> (ectopic) PMID:1974228; ro<1> (ectopic, precursor) PMID:9651479; ro<sev.PII> (ectopic) PMID:1974228; 1 more
- sbb (scribbler): sbb<2> (somatic clone) PMID:10804172; sbb<1> (somatic clone) PMID:10804172; sbb<k06903b> PMID:10811916; 5 more
- sdk (sidekick): sdk<MB05054> (pupal stage) PMID:29361567
- Sema1a (Semaphorin 1a): Sema1a<k13702> PMID:15456725; Sema1a<Δcyto.UAS.Tag:MYC> PMID:16611816
- shakB (shaking B): shakB<2> PMID:12177205
- sli (slit): sli<k04807b> PMID:15525663; sli<k04807b>
- Sos (Son of sevenless): Sos<ex63> PMID:1846090; Sos<x122> PMID:1846090; Sos<34Ea-7> PMID:1846090
- spi (spitz): spi<SC2> PMID:7833285; spi<1> PMID:9845371; spi<1> PMID:7833285; 3 more
- stan (starry night): stan<E59> (somatic clone) PMID:11893338; stan<E59> (cell non-autonomous, somatic clone) PMID:12015972; stan<sev.PD> (cell non-autonomous, somatic clone) PMID:12015972
- svp (seven up): svp<1> (somatic clone) PMID:9651479; svp<2> (somatic clone) PMID:9651479; svp<1> (somatic clone) PMID:18199577; 5 more
- trp (transient receptor potential): trp<P365> PMID:15342118
- Vang (Van Gogh): Vang<stbm-6> PMID:9463361
- vid (visual system disorganizer): vid<1> PMID:9226435
- Vps4 (Vacuolar protein sorting 4): Vps4<3B1> (somatic clone, third instar larval stage) PMID:25790850
- wgn (wengen): wgn<22> (third instar larval stage) PMID:23544124

Further genes annotated to more specific terms (13):
- Su(rdgB)116 (Su(rdgB)116)
- ninaG (ninaG)
- ttk (tramtrack)
- rdgC (retinal degeneration C)
- rdgB::Rnor\Pitpna
- ktub (king tubby)
- oc (ocelliless)
- prom (prominin)
- mbl (muscleblind)
- Lrpprc2 (Leucine-rich pentatricopeptide repeat containing 2)
- Cnx99A (Calnexin 99A)
- cno (canoe)
- Rab6 (Rab6)

Identifier: FBbt:00004219
Synonyms: lamina receptor cell R4; R4
Parent terms: is a outer photoreceptor cell
Child terms with annotated genes: rhabdomere R4 (20)
